# PUM1 K562

Organism: Homo sapiens
Source: ENCODE eCLIP, as collected in the RBP Gene Set Collection v1.0
Content: genes whose RNA carries reproducible eCLIP peaks of the protein in the named cell line

Bound RNAs (1071):
AAMP, AATF, ABCF1, ABHD2, ABL1, ACBD3, ACIN1, ACO2, ACSM3, ACTB, ACTG1, ACTN4, ACTR2, ADNP, AEBP2, AFDN, AGAP3, AGO2, AGPS, AGRN, AHSA2P, AIMP1, AKAP8, ALDH1A2, ALDOC,
AMOTL1, ANAPC11, ANKHD1, ANKHD1-EIF4EBP3, ANKRD11, ANKRD12, ANKRD17, ANP32A, ANP32B, ANP32E, ANXA1, ANXA2, AP1B1, AP2M1, AP3D1, APEX1, APLP2, APOE, ARCN1, ARF1, ARGLU1, ARHGEF10, ARHGEF12, ARID1A, ARID4B,
ARIH1, ARIH2, ARL6IP4, ARPC1B, ASXL1, ATAD2, ATAD3A, ATAD3B, ATF4, ATF7IP, ATG3, ATN1, ATP5F1A, ATP5F1E, ATP5IF1, ATP5ME, ATP5PB, ATP5PD, ATP6V1B2, ATP6V1E1, ATP6V1G1, ATXN2L, AURKAIP1, AXIN1, B4GALNT4,
BAHCC1, BAZ1A, BAZ1B, BAZ2A, BBC3, BCAT1, BCCIP, BCOR, BDP1, BHLHE40, BIRC5, BLTP2, BMS1, BNIP3, BNIP3L, BOD1L1, BPTF, BRD2, BRD3, BRD4, BRD7, BRD9, BRI3, BUB3, C11orf58,
C11orf98, C19orf53, C1orf35, C1QBP, C5orf24, C9orf78, CACYBP, CALCOCO2, CALM2, CALM3, CALR, CANX, CAPRIN1, CAPRIN2, CARS1, CASC3, CAST, CAVIN2, CBX3, CBX4, CCAR1, CCDC12, CCDC124, CCDC136, CCDC137,
CCDC174, CCDC34, CCDC6, CCNDBP1, CCNH, CCPG1, CCSAP, CCT3, CCT5, CCT7, CCT8, CD81, CDC37, CDC42BPA, CDC45, CDC5L, CDCA5, CDK2, CDK5RAP3, CDK6, CDV3, CDYL, CEBPB, CENPF, CEP131,
CEP152, CEP350, CEP85, CETN3, CFAP298, CFAP298-TCP10L, CFDP1, CFL1, CHAF1A, CHCHD3, CHD3, CHD4, CHD6, CHD8, CHMP2A, CHMP4A, CHMP4B, CHMP5, CIT, CITED2, CIZ1, CKAP5, CKB, CKS2, CLASRP,
CLIC1, CLINT1, CLIP1, CLK2, CLNS1A, CLPTM1, CLSPN, CLTA, CLTC, CMPK1, CMSS1, CNBP, CNOT3, CNOT8, CNTRL, COA4, COA8, COG5, COMT, COX4I1, COX6B1, COX7B, CPNE7, CREBBP, CRKL,
CSDE1, CSNK2A2, CSNK2B, CTCFL, CTDNEP1, CTDSP1, CTNNA1, CTR9, CUX1, CWC15, CWC25, CYCS, CYFIP1, DARS1, DAXX, DCAF1, DCAF6, DCAF7, DCAF8, DCTN2, DDA1, DDB1, DDRGK1, DDX10, DDX17,
DDX18, DDX21, DDX23, DDX24, DDX27, DDX39A, DDX41, DDX42, DDX46, DDX54, DDX55, DDX6, DEK, DGCR8, DHX16, DHX37, DHX38, DIAPH1, DKC1, DLK1, DMWD, DNAAF4-CCPG1, DNAJC2, DNAJC21, DNM2,
DNMT1, DNTTIP2, DOT1L, DPP7, DRAP1, DROSHA, DTNBP1, DVL1, DYNC1H1, DYNC1I2, DYNC2I1, DYNLL1, E2F3, EBNA1BP2, EDF1, EEA1, EEF1B2, EEF1D, EEF1G, EEF2, EFHD2, EFTUD2, EGFL7, EHMT2, EIF1,
EIF2AK1, EIF2B3, EIF2S2, EIF3A, EIF3B, EIF3D, EIF3F, EIF3G, EIF3H, EIF3J, EIF3K, EIF4A1, EIF4G1, EIF4G3, EIF4H, EIF5A, EIF5B, ENO1, ENO2, ENSA, EP300, EPB41L2, EPPK1, ERCC3, ERH,
ETFB, EWSR1, EXOC4, EZR, FADS3, FAF1, FAM120A, FAM153CP, FAM177A1, FAM178B, FAM204A, FAM50A, FASN, FBL, FBRSL1, FDFT1, FKBP5, FLNA, FLOT1, FNBP4, FOXJ3, FSCN1, FTH1, FTSJ3, FUBP1,
FYB1, G3BP2, GABARAP, GADD45A, GATA1, GATA2, GATAD2A, GGNBP2, GIGYF1, GIGYF2, GIPR, GLE1, GLO1, GLUL, GMNN, GNAS, GNG5, GNL3, GOLGA2, GOLGA3, GOLGA8A, GOLIM4, GOLPH3, GON4L, GPATCH8,
GPI, GPX4, GRB2, GRIPAP1, GRK2, GRK6, GRSF1, GSE1, GSK3A, GSPT1, GSTK1, GSTO1, GTF2E2, GTF2F1, GTF2I, GTF3A, GTF3C6, GTPBP4, H1-10, H1-2, H1-4, H1-5, H2AC11, H2AC12, H2AC13,
H2AC17, H2AC7, H2AX, H2BC13, H2BC15, H2BC21, H2BC4, H2BC5, H2BC7, H3C12, HADHA, HAPSTR1, HAT1, HAX1, HCG11, HDAC2, HDGF, HDGFL2, HDLBP, HEMGN, HEXIM1, HGS, HK1, HK2, HMBOX1,
HMG20B, HMGB2, HMGB3, HMGN5, HMMR, HNRNPA1, HNRNPAB, HNRNPC, HNRNPD, HNRNPM, HNRNPR, HNRNPU, HNRNPUL1, HNRNPUL2, HNRNPUL2-BSCL2, HRC, HSBP1, HSP90AA1, HSP90AA2P, HSP90AB1, HSP90AB2P, HSP90B1, HSPA1A, HSPA4, HSPA5,
HSPA8, HSPD1, HTATSF1, HUWE1, HYOU1, HYPK, ICE1, IGBP1, IK, ILF2, ILF3, INCENP, INTS11, IPO5, IPO7, IQGAP1, IREB2, ISY1, ISY1-RAB43, ISYNA1, ITPRID2, IWS1, JPT2, JUN, JUND,
KBTBD11-OT1, KCTD3, KDM1A, KDM3A, KDM4B, KHDRBS1, KHSRP, KIAA1143, KIF13A, KIF16B, KIF22, KIF5B, KLC1, KMT2B, KMT2C, KMT2E, KNOP1, KPNA4, KRI1, KRT18, KRT8, KTN1, KYAT1, LARP1, LARS1,
LAS1L, LASP1, LBH, LBHD1, LBR, LCP1, LDHB, LDLR, LETM1, LIG1, LIN54, LINC01610, LINC02506, LMNA, LMNB1, LMNB2, LNPEP, LONP1, LRRC59, LSM14A, LSM3, LSM4, LSM7, LSM8, LTBP4,
LTV1, LUC7L, LUC7L3, LYAR, MACF1, MACROH2A1, MAD1L1, MAD2L2, MAGOH, MAN2A2, MAP1B, MAP1LC3B, MAP4, MAP4K4, MAP7D1, MAP7D3, MAPK12, MAPKAPK2, MAPKAPK5, MAPRE1, MAPRE3, MARCHF6, MARCKSL1, MATR3, MBD2,
MBD4, MCM10, MCM3, MCM3AP, MCM4, MCM7, MDH2, MDK, MDN1, MED15, METAP2, MFAP1, MIA3, MIB2, MICALL2, MIER1, MINK1, MIR17HG, MIR6797, MIR6834, MIR7106, MLLT6, MORC3, MPHOSPH10, MPHOSPH6,
MPHOSPH8, MPP1, MPRIP, MRE11, MRFAP1, MRFAP1L1, MROH1, MRPL16, MRPL21, MRPS15, MRPS25, MRPS5, MSL3, MSN, MTA1, MTCH1, MTCL1, MTDH, MTF2, MTHFD1L, MTIF2, MYBL2, MYC, MYH10, MYH9,
MYL12A, MYL6, MYL6B, MYO18A, MYO6, MYO9B, MZT2B, NAA15, NACA, NAE1, NAP1L1, NAP1L4, NARF, NASP, NAT10, NBAS, NCKAP1, NCOR1, NCOR2, NDUFA13, NDUFB10, NDUFB7, NDUFB8, NDUFB9, NDUFC2,
NDUFC2-KCTD14, NDUFS5, NDUFV1, NDUFV2, NEDD8, NEDD8-MDP1, NFAT5, NFE2, NFIC, NFYC, NHP2, NHSL3, NKAP, NME1-NME2, NME2, NMT1, NMU, NOB1, NOC2L, NOL7, NOLC1, NOM1, NONO, NOP14, NOP53,
NOP56, NOP58, NORAD, NPM1, NRDC, NSA2, NSRP1, NSUN2, NT5DC2, NUCB1, NUCB2, NUCKS1, NUCLEOLIN, NUDC, NUDT3, NUMA1, NUTM2B-AS1, OAZ1, ODF2, OGA, OGT, OPA1, OPLAH, OPTN, ORC6,
OTUD6B, P4HB, PA2G4, PACSIN2, PAFAH1B1, PAIP1, PAIP2, PARP1, PAXBP1, PBX2, PCBP1, PCBP2, PCM1, PCNA, PCNT, PDAP1, PDCD11, PDCD6IP, PDCL3, PDIA3, PDIA4, PDIA6, PDLIM7, PDS5B, PEBP1,
PELP1, PES1, PFDN2, PFDN4, PFDN5, PFDN6, PFN1, PGGHG, PGRMC2, PHF14, PHF2, PHF20, PHIP, PHRF1, PICALM, PIEZO1, PIM1, PITX1, PJA2, PKM, PLEC, PLEKHB2, PLK1, POLE, POLE3,
POLR1D, POLR1G, POLR2A, POLR2F, POLR2J, POLR3E, POLR3GL, POR, POTEE, PPA1, PPFIA1, PPIB, PPIE, PPM1G, PPP1CC, PPP1R12A, PPP1R12C, PPP1R15A, PPP1R7, PPP1R9B, PPP2CA, PPP5C, PPP6R2, PRAME, PRC1,
PRKCSH, PRKDC, PRKRIP1, PRPF40A, PRPF6, PRPF8, PRRC2A, PRRC2B, PRRC2C, PSIP1, PSMA7, PSMB1, PSMD12, PSMD14, PSMD2, PSMD3, PSMD8, PSME1, PSME3IP1, PSPC1, PSTPIP2, PTBP1, PTDSS2, PTMA, PTMS,
PTP4A1, PTPN11, PUM1, PUM2, QKI, RABL6, RACK1, RAD21, RALBP1, RAN, RANBP1, RBBP4, RBBP7, RBM14, RBM14-RBM4, RBM25, RBM27, RBM28, RBM33, RBM6, RBM8A, RBMX2, RCCD1, RCSD1, RDX,
RECQL4, RERE, REXO1, RHOT2, RHOXF2, RILPL1, RIPOR3, RNF10, RNF168, RNF213, RNF217, RNF220, RNF40, RNPS1, RPL11, RPL13, RPL14, RPL14P1, RPL17, RPL17-C18orf32, RPL19, RPL23, RPL23A, RPL24, RPL31,
RPL35, RPL36A, RPL36A-HNRNPH2, RPL37A, RPL38, RPL4, RPL41, RPL4P4, RPL5, RPL6, RPLP1, RPLP2, RPN1, RPS10, RPS10-NUDT3, RPS11, RPS14, RPS15, RPS16, RPS17, RPS18, RPS19, RPS20, RPS24, RPS25,
RPS26, RPS27, RPS3, RPS4X, RPS6, RPS6KC1, RPS8, RRP1B, RSBN1L, RSF1, RSKR, RSL1D1, RSRP1, RTF1, RUVBL1, S100A13, SAFB, SAFB2, SAMD1, SAP30, SARNP, SARS1, SART1, SCAF11, SCD,
SCRIB, SDC3, SDF4, SEC62, SELENOI, SELENOS, SEM1, SENP3-EIF4A1, SENP6, SEPTIN11, SEPTIN5, SEPTIN6, SEPTIN8, SEPTIN9, SERBP1, SERF2, SERPINB6, SET, SETBP1-DT, SETD1A, SETD1B, SF1, SF3A1, SF3A2, SF3A3,
SF3B1, SF3B2, SF3B3, SF3B6, SFPQ, SFSWAP, SGMS1, SH3BGRL, SIRT1, SKI, SKP1, SLBP, SLC25A5, SLC2A1, SLC38A2, SLC39A7, SLC4A2, SLC6A8, SLIRP, SLTM, SLU7, SMAP2, SMARCA2, SMARCA4, SMARCC1,
SMARCC2, SMC1A, SMC3, SNAP29, SNRNP200, SNRNP70, SNRPA, SNRPD1, SNRPD2, SNX5, SOD1, SON, SOX12, SPEN, SPOUT1, SPTA1, SPTLC2, SRRM1, SRRT, SRSF11, SRSF4, SSR1, SSR2, SSRP1, SSU72,
ST13, STIP1, STK11, STMN1, STRN4, STX3, STXBP3, SUDS3, SUGP2, SUPT16H, SUPT5H, SUPT6H, SURF6, SYF2, SYMPK, SYNGR2, TACC1, TACC3, TACO1, TAF1, TAF7, TAL1, TALDO1, TARS1, TBCA,
TBCE, TBX1, TCERG1, TCF25, TCOF1, TFRC, TGOLN2, THOC5, THRAP3, TIMELESS, TLCD4, TLCD4-RWDD3, TLK2, TLN1, TM9SF3, TMC6, TMED9, TMEM161B-DT, TMEM259, TMSB10, TMX4, TNFAIP2, TNIK, TNIP1, TNKS,
TNNT1, TNRC6B, TOMM20, TOMM6, TOMM7, TOP1, TOP1MT, TOP2B, TP53BP2, TPGS2, TPM1, TPM3, TPR, TPX2, TRAK1, TRAP1, TRIM44, TSPYL2, TTF2, TUBB, TUBB4B, TUT4, TXLNA, TXNL4A, TYMS,
UBA2, UBA52, UBAC1, UBAP2, UBAP2L, UBE2L3, UBE2M, UBE2Q2, UBE2Q2P2, UBE2R2, UBE3A, UBE3C, UBN1, UBR4, UBTF, UBXN1, UBXN4, UBXN6, UPF2, UQCRB, UQCRC1, UQCRC2, UQCRQ, URI1, USP14,
USP25, USP42, USP7, USP8, UTP11, UTP18, UTP6, VAPA, VCP, VEGFA, VIM, VIRMA, VKORC1L1, WAC, WBP11, WDR43, WDR70, WEE1, XPC, XPO1, YARS1, YBX1, YBX3, YDJC, YTHDC1,
YTHDF2, YTHDF3, YWHAE, YWHAG, YWHAH, YWHAQ, YWHAZ, YY1, ZBTB44, ZC3H18, ZC3H4, ZCCHC9, ZDHHC14, ZFP91, ZFP91-CNTF, ZFPM1, ZFR, ZKSCAN1, ZMAT2, ZMYND8, ZSCAN12
